Organism: Candida dubliniensis CD36
Source: Gene Ontology annotations
Aspect: cellular component
Evidence codes: IEA electronic annotation

Genes annotated directly: located in, IEA (7):
- SET2 (histone methyltransferase)
- SMC3 (cohesin subunit)
- SPO11 (Spo11p)
- TOP1 (DNA topoisomerase 1)
- SMC2 (condensin subunit)
- SMC4 (condensin subunit)
- SMC1 (cohesin subunit)

Further genes annotated to more specific terms (186):
APC1, ARP4, ASK1, BRE1, BRN1, BUB1, CAP1, CAS1, CD36_01010, CD36_01460, CD36_02740, CD36_03940, CD36_04970, CD36_05420, CD36_05450, CD36_06220, CD36_06280, CD36_06330, CD36_07680, CD36_07690, CD36_08050, CD36_09260, CD36_10240, CD36_10400, CD36_11570,
CD36_13030, CD36_13210, CD36_16120, CD36_16910, CD36_16930, CD36_20320, CD36_21800, CD36_22530, CD36_23110, CD36_24600, CD36_27700, CD36_29220, CD36_29920, CD36_30090, CD36_30900, CD36_31230, CD36_31260, CD36_32450, CD36_32490, CD36_32900, CD36_34150, CD36_34770, CD36_41980, CD36_43480, CD36_43600,
CD36_44890, CD36_45000, CD36_45240, CD36_45570, CD36_46530, CD36_46680, CD36_52660, CD36_54400, CD36_54950, CD36_62050, CD36_63730, CD36_65610, CD36_70460, CD36_71070, CD36_71660, CD36_72670, CD36_82230, CD36_83080, CD36_84650, CD36_84700, CD36_86080, CD36_86790, CDC14, CDC28, CDC45,
CDC47, CDC48, CDC5, CDC54, CDC6, CHL4, CKA1, CLB2, CLB4, CSE4, CTF18, DDC1, DNA2, DPB2, DUO1, EAF6, EAF7, ESA1, ESC4, EST3, GCN5, GLC7, HAT1, HDA1, HHF1,
HHF22, HHO1, HHT1, HHT2, HHT21, HOG1, HOS2, HRR25, HST1, HST2, HST3, HTA1, HTA2, HTA3, HTB1, HYS2, IPL1, KAR3, LIG4, MAD2, MCD1, MCM2, MCM3, MCM6, MEC1,
MEC3, MGM101, MIF2, MPH1, MRE11, MSH3, MTW1, NUF2, ORC1, ORC3, ORC4, PDS5, PIF1, POL1, POL2, POL3, POL30, POL32, PPH21, PR26, PSF2, PSF3, PST3, RAD10, RAD32,
RAD5, RAD51, RAD54, RAD57, RAD6, RFA1, RFA2, RFX1, RPD31, RPO21, RPT2, RRP6, SEN1, SGS1, SIN3, SIT4, SKN7, SMT3, SMX4, SNF5, SPC34, SPT6, SPT7, SSN3, SSU72,
SWI6, TBF1, TEN1, TOP2, TOR1, TPD3, TUP1, YBL053, YCS4, YKU80, ZCF19

GO term: chromosome
A structure composed of a very long molecule of DNA and associated proteins (e.g. histones) that carries hereditary information.
Identifier: GO:0005694
Parent terms: is a intracellular membraneless organelle
Child terms with annotated genes: nuclear chromosome (23); mitochondrial chromosome (1); chromatin (128); condensed chromosome (26); origin recognition complex (3); replication fork (6); cohesin complex (2); site of DNA damage (30); chromosomal region (67)
